# positive regulation of fibroblast proliferation

Organism: Homo sapiens
Source: Harmonizome dataset GO Biological Process Annotations 2023
Set type: biological process
Association: gene-biological process associations from curated gene annotations
Measurement: association by literature curation

Any process that activates or increases the frequency, rate or extent of multiplication or reproduction of fibroblast cells. (Gene Ontology, GO_0048146)

Genes (29):
- WNT5A (Wnt family member 5A)
- AQP1 (aquaporin 1 (Colton blood group))
- CDK4 (cyclin dependent kinase 4)
- EREG (epiregulin)
- AMH (anti-Mullerian hormone)
- BMI1 (BMI1 proto-oncogene, polycomb ring finger)
- CDKN1A (cyclin dependent kinase inhibitor 1A)
- SPHK1 (sphingosine kinase 1)
- LIG4 (DNA ligase 4)
- NDUFS4 (NADH:ubiquinone oxidoreductase subunit S4)
- WNT1 (Wnt family member 1)
- DDR2 (discoidin domain receptor tyrosine kinase 2)
- CD74 (CD74 molecule)
- PLA2G2C (phospholipase A2 group IIC)
- PDGFRA (platelet derived growth factor receptor alpha)
- DHX9 (DExH-box helicase 9)
- E2F1 (E2F transcription factor 1)
- PDGFB (platelet derived growth factor subunit B)
- S100A6 (S100 calcium binding protein A6)
- WNT2 (Wnt family member 2)
- IGF1 (insulin like growth factor 1)
- PLA2G1B (phospholipase A2 group IB)
- GAS6 (growth arrest specific 6)
- CDK6 (cyclin dependent kinase 6)
- PDGFA (platelet derived growth factor subunit A)
- MYC (MYC proto-oncogene, bHLH transcription factor)
- AGT (angiotensinogen)
- PDGFC (platelet derived growth factor C)
- FN1 (fibronectin 1)

Link: http://amigo.geneontology.org/amigo/term/GO_0048146
